acute cystitis
Homo sapiens, Alliance of Genome Resources disease annotations

A cystitis characterized by a sudden onset or severe symptoms.

Identifier: DOID:13148
Parent terms: is a cystitis
Evidence codes: IEP expression pattern

Associated genes (1):
- LCN2 (lipocalin 2): marker, IEP PMID:25398327
